protein phosphatase regulator activity
Caenorhabditis elegans, Gene Ontology annotations

Binds to and modulates the activity of a protein phosphatase.

Identifier: GO:0019888
Parent terms: is a phosphatase regulator activity
Child terms with annotated genes: protein phosphatase inhibitor activity (9); calcium-dependent protein serine/threonine phosphatase regulator activity (2); myosin phosphatase regulator activity (2); protein phosphatase activator activity (7)
Aspect: molecular function
Evidence codes: IBA biological aspect of ancestor; IEA electronic annotation; ISS sequence or structural similarity; NAS non-traceable author statement

Genes annotated directly (8):
- nepr-1 (Nuclear envelope phosphatase-regulatory subunit 1 homolog;Transmembrane protein 188): enables, ISS
- ppfr-2 (Protein Phosphatase Four Regulatory subunit): enables, IEA; IBA
- ppfr-4 (Serine/threonine-protein phosphatase 4 regulatory subunit ppfr-4): enables, IBA; ISS PMID:19087961
- pptr-1 (Serine/threonine-protein phosphatase 2A regulatory subunit pptr-1): enables, IEA
- pptr-2 (Serine/threonine protein phosphatase 2A regulatory subunit): enables, IEA
- smg-5 (PIN domain-containing protein): enables, NAS PMID:11672865
- smk-1 (Serine/threonine-protein phosphatase 4 regulatory subunit 3-like central domain-containing protein): enables, IEA
- sur-6 (Serine/threonine-protein phosphatase 2A regulatory subunit sur-6): enables, IEA; IBA

Genes annotated directly: enables, IBA (12):
C07H6.2, F43B10.1, F46C5.6, K10D2.8, K10H10.7, paa-1, ppfr-1, saps-1, T01D1.3, T22D1.5, wbp-11, ZK945.8

Further genes annotated to more specific terms (12):
- F46H5.2 (Protein kinase domain-containing protein)
- gfi-2 (ANK_REP_REGION domain-containing protein)
- Y71H2AM.20 (Serine/threonine-protein phosphatase 2A activator)
- hsp-90 (Heat shock protein 90)
- rcan-1 (Calcipressin-like protein)
- mel-11 (cGMP-dependent protein kinase interacting domain-containing protein)
- ensa-1 (mRNA stability protein)
- sut-6 (FHA domain-containing protein)
- ZK688.9 (TIP41-like protein)
- szy-2 (Protein phosphatase inhibitor 2)
- cnb-1 (EF-hand domain-containing protein;Protein phosphatase 2B regulatory subunit cnb-1)
- F55C10.5 (Protein phosphatase 1 regulatory subunit 14B)
